Ocular motility disorders
Homo sapiens, Enrichr library Rare Diseases GeneRIF ARCHS4 Predictions

Set type: genes associated with a disease
Resource: https://www.ncbi.nlm.nih.gov/gene/about-generif

Genes (200):
ABCA2, ABR, ACAP3, ADAM11, ADD1, ADGRB2, ADGRL1, ADORA1, AGAP1, AGAP3, AK5, ANK2, APLP1, APP, ARHGAP21, ARHGAP35, ARHGEF11, ARHGEF25, ARL8A, ASPNAT, ATN1, ATP1A2, ATP1A3, ATP2A2, ATP2B2,
ATP6V0A1, ATP9A, ATXN7L3, B3GAT1, BCL2L2, BIN1, BRSK1, BSN, CADM3, CALM3, CAMK2A, CAMK2B, CAMKK2, CAMTA2, CARNS1, CDC42BPB, CEND1, CHN1, CLCN4, CLIP2, CLIP3, CLSTN3, CNTNAP1, COBL, CPLX1,
CPLX2, CTIF, DAB2IP, DCTN1, DIRAS1, DLG4, DNAJB2, DNAJC6, DNM1, DOCK3, DYNC1H1, DYNLL2, EPB41L1, EPB41L3, FAIM2, FAM131B, FAM163B, FAM168A, FAM168B, FBXL16, FMNL2, GABARAPL1, GABBR1, GAS7, GDI1,
GNAO1, GNB1, GPRC5B, GRIN1, HCN2, HPCAL4, IDS, IGSF8, IQSEC2, KCNA2, KCNC1, KCNC3, KCNJ4, KCNJ9, KCNQ2, KCNT1, KCTD2, KIAA0513, KIF1A, KIF1B, KIF1C, KIF3C, KIF5A, KLC2, LGI3,
LMTK3, LYNX1, MAP1A, MAP3K10, MAP4, MAPK8IP1, MAPK8IP3, MAPRE3, MBP, MEGF8, MINK1, MPRIP, MTSS2, MTURN, MYO18A, MYO5A, NACC2, NAPB, NCDN, NCS1, NDFIP1, NDRG2, NDRG4, NFE2L1, NGEF,
NRXN2, NYAP1, PACS2, PACSIN1, PAFAH1B1, PCDHGC5, PDE4DIP, PDZD4, PHYHIP, PI4KA, PIP5K1C, PKD1, PLEKHB1, PLEKHM2, PNMA8B, PPFIA3, PPFIA4, PPP2R2C, PPP3R1, PRKACA, PRKAR1B, PRRC2B, PSD, RAB3A, RAB6B,
RALGDS, RBFOX1, RIMS3, RP5-1187M17.10, RUSC2, SBF1, SCAMP5, SCN1B, SEPTIN4, SEPTIN5, SHISA4, SIRPA, SLC12A5, SLC17A7, SLC1A2, SLC22A17, SLC25A23, SLC6A17, SLC8A2, SNAP25, SNAP91, SNCB, SNPH, SORT1, SPTAN1,
SPTBN1, SPTBN4, STX1B, STXBP1, SYN1, SYN2, SYNPO, SYP, TAOK2, TEF, THRA, TLN2, TMEM151B, TMEM63B, TNPO2, TOLLIP, TOM1L2, TPPP, TUBB4A, UNC13A, YWHAG, YWHAH, ZBTB47, ZC3H7B, ZER1
